Kidney-L2-Inner Medullary Collecting Duct
Homo sapiens, Enrichr library Azimuth 2023

Set type: marker genes of a cell type
Resource: https://azimuth.hubmapconsortium.org/

Genes (9):
ABTB2, ANK3, CAPN8, GRIP1, LRBA, NAALADL2, PCDH7, SAMD12, SLC14A2
